Transcription factor: FOXE1 (forkhead box E1)
Species: Homo sapiens
Database: ChEA3 tissue library, heart
Content: genes co-expressed with the factor in samples of this tissue

Co-expressed genes (299):
KRT34 ACAN KCNK2 SERPINB7 POSTN HOXC8 SCRG1 MKX IL26 ZG16B XKR3 COL11A1 RP11-495P10.9 SULF1 EN1 LCE3A ATF5 HOXC5 Z69890.1 IL20RB MYMK FSTL1 MOCOS TGFBI RP11-255I10.1
MMP3 CHRNA1 RP11-443P15.2 PAPPA2 PRSS12 TGM5 RP11-834C11.12 RP11-310H4.6 ABI3BP CHRNG PLEKHG4 KCNJ9 INHBA MFAP5 LOX UNC93B3 MDGA1 CMKLR2 PTGFR PTGER1 HOXC4 SDHDP6 COL12A1 KCNMA1 SCUBE3
RP11-420L9.2 HTRA1 SRY ULBP1 SCN9A TEX36 SPARC KRT14 HOXC9 ABHD4 ATP10A ASPHD2 NQO1 AKR1B10 PTX3 KRTAP1-5 NLRP10 ADM2 RP11-438L7.3 ALCAM CNOT6LP1 RP11-49I11.2 TBC1D2 ARHGAP20 TRIB3
SH2D4A KIRREL3 CALD1 DDR2 ZSWIM2 SSTR1 NGEF RP11-48O20.5 TRPA1 SLC1A5 KCTD16 MMP17 GSDME GLB1L LPAR1 LY6G6C SKAP2 MYOD1 DUX4L26 LOXL2 SLAMF9 GARS1 LURAP1L ALDH1L2 XPOT
KLHDC7B CBLN3 AC234582.1 OR7E19P OR10A6 TMSB4XP2 RAP1GDS1 LIMA1 MYOF CFAP300 SLC25A43 CD248 SLC7A11 ISLR GPX8 TM4SF20 DAB2 KRT33B ITGBL1 HOXA5 TMEM200A COMP TRGV7 NMI SCN8A
FBN1 RNASEH2CP1 ARHGEF2 TIMP2 EDIL3 PHEX PKD2 FMN2 NRBF2 TCEA1 GREM1 OSBPL3 SH3RF1 CTD-3199J23.6 VGLL3 CNGA3 TES ADAMTS2 THEMIS RP11-195C7.3 SEPTIN11 CRLF1 FAS AC226119.4 RGMB
ADAMTSL1 C11orf87 PPM1AP1 SESN2 CALU RP11-115L11.1 GDF15 EDA2R OXTR SLFN5 CD44 TMEM59L SNX25 SLC12A8 FOXL2 TMEM17 CDKN1A PARVA TXNRD1 COL1A1 NNMT PTPRH STK32B RAB23 MYBPH
SSC5D SPOCK1 COL8A1 SBDSP1 SARS1 CARS1 SYNC SGTB LRP1 LACC1 SLC35B3 ANXA2 DCTD VEGFC TPBG SLC7A5 FAP NTM RGS7 DCSTAMP RP11-432B6.3 FN1 DNAI3 AFAP1 TECTB
COL4A1 GRAMD2B COL1A2 RNF182 CDH4 RTN4 OR2S2 KRTAP2-3 SLC39A6 NABP1 ANXA1 NT5E PSAT1 SLC1A4 RUNX1 RP4-800G7.2 MYO1B MEDAG LAMP1 ATP6AP2 COPZ2 FBLL1 DDAH1 TCTN3 GTPBP2
LINC00933 ITGA11 HSF2BP CERCAM COL5A2 SERPINE2 LRRC71 CCDC80 SRXN1 SERAC1 MICAL2 MAN2A1 MC4R MAMDC2 RP11-405L18.4 TPM4 PSD2 EMP3 MSC TWF1 WARS1 ADPRM CCN2 SLC9D1 PXDN
PSORS1C2 MTHFD2 DKK1 EVA1A ACTG1P20 ANKRD31 CYP24A1 PIWIL2 FKBP9 PDLIM2 PPP1R18 IGFBP6 AKAP14 OLR1 AC009336.19 AXL ISCA1P4 RP11-989E6.13 SEC24D TRIM25 POLH ATP10D C1QTNF3 TMEM267 ITGB1
LAMP3 SEMA3C DMGDH UBE2Z HRH1 FGF2 TRAV30 TXNDC8 CARM1LP MYH9 SPATA9 FANK1 MRC2 EHBP1 MARVELD1 TOR1A MFAP3L DUSP14 COL5A1 RP11-111F5.2 MTHFD1L PSG5 CSGALNACT2 RPL12P16
